ECM proteoglycans
Homo sapiens, Harmonizome dataset Reactome Pathways 2014

Link: http://www.reactome.org/PathwayBrowser/#/R-HSA-3000178
Set type: pathway

Genes (55):
COMP NCAM1 VCAN VTN DSPP ITGAX MATN1 ITGB6 BGN FMOD AGRN LAMA3 NCAN MUSK TNN BCAN ITGAV HAPLN1 COL9A3 ITGA9 LAMA2 COL9A1 LUM ITGA8 MATN4
TNC ACAN MATN3 TGFB3 TGFB2 LRP4 ITGB5 SERPINE1 LAMA1 ITGB3 ITGA2B TGFB1 DCN IBSP LAMB2 ITGA7 TNXB COL9A2 LAMC1 LAMA5 ASPN DMP1 LAMA4 LAMB1 SPARC
ITGB1 ITGA2 TNR PTPRS DAG1
